Organism: Homo sapiens
Source: Harmonizome dataset GO Cellular Component Annotations 2015
Set type: cellular component

Genes (8):
- HAUS1 (HAUS augmin like complex subunit 1)
- HAUS2 (HAUS augmin like complex subunit 2)
- HAUS3 (HAUS augmin like complex subunit 3)
- HAUS4 (HAUS augmin like complex subunit 4)
- HAUS5 (HAUS augmin like complex subunit 5)
- HAUS6 (HAUS augmin like complex subunit 6)
- HAUS7 (HAUS augmin like complex subunit 7)
- HAUS8 (HAUS augmin like complex subunit 8)

Gene list: haus complex
A protein complex that localizes to interphase centrosomes and to mitotic spindle tubules and regulates mitotic spindle assembly and centrosome integrity; in human, the complex consists of eight subunits, some of which are homologous to subunits of the Drosophila Augmin complex. (Gene Ontology, GO_0070652)
Link: http://amigo.geneontology.org/amigo/term/GO:0070652
